Relations of Homo sapiens PDCD10 in curated interaction databases, through Pathway Commons

PDCD10 interacts with ALDH1B1 (BioGRID) [PMID 22863883]; ALS2 (IntAct/BioGRID) [PMID 32203420]; ATP6V1A (BioGRID) [PMID 26344197]; ATP6V1C2 (IntAct/BioGRID) [PMID 26186194, 28514442, 33961781]; BBS1 (BioGRID) [PMID 33961781]; BMP7 (IntAct/BioGRID) [PMID 28514442]; BTN2A2 (HPRD) [PMID 16189514]; C4orf19 (IntAct/BioGRID) [PMID 25416956, 26186194, 28514442, 31515488, 32296183, 33961781]; CAB39 (BioGRID) [PMID 33961781]; CCM2 (IntAct/DIP) [PMID 17657516, 23266514, 27027284]; CCT8L2 (BioGRID) [PMID 33961781]; CENPM (BioGRID) [PMID 33961781]; CFTR (IntAct) [PMID 36012204]; CHMP5 (IntAct/BioGRID/HPRD) [PMID 16730941]; CLNS1A (BioGRID) [PMID 22863883]; CNN2 (BioGRID) [PMID 22863883]; CNPY3 (BioGRID) [PMID 36966971]; CTPS1 (BioGRID) [PMID 26344197]; CTTNBP2 (IntAct/BioGRID) [PMID 18782753]; CTTNBP2NL (IntAct/BioGRID) [PMID 18782753, 28514442, 33961781]; DCPS (BioGRID) [PMID 22863883]; DMPK (BioGRID) [PMID 36736316]; DYNLL1 (IntAct/BioGRID) [PMID 20360068]; EHD1 (BioGRID) [PMID 22863883]; ERP44 (BioGRID) [PMID 22863883].
PDCD10 interacts with EZR (BioGRID) [PMID 22863883]; FAM118B (IntAct/BioGRID) [PMID 32296183]; FAM174A (IntAct/BioGRID) [PMID 28514442, 33961781]; FAM24B (BioGRID) [PMID 33961781]; FARSA (IntAct/BioGRID) [PMID 32296183]; FERMT2 (BioGRID) [PMID 22863883]; FGFR1OP2 (IntAct/BioGRID) [PMID 18782753, 26496610, 28514442, 33961781]; FILIP1 (BioGRID) [PMID 33961781]; FKBP9 (BioGRID) [PMID 22863883]; FN1 (IntAct/BioGRID) [PMID 19738201]; FRYL (IntAct/BioGRID) [PMID 32296183]; GAPDH (BioGRID) [PMID 35831314]; GSX1 (BioGRID) [PMID 33961781]; GTF2E2 (IntAct/BioGRID) [PMID 28514442, 33961781]; HABP4 (BioGRID) [PMID 33961781]; HEXA (BioGRID) [PMID 22863883]; HEXB (BioGRID) [PMID 22863883]; HK1 (BioGRID) [PMID 22863883]; HNF4A (BIND) [PMID 14988562]; HNRNPCL2 (BioGRID) [PMID 33961781]; HNRNPF (BioGRID) [PMID 26344197]; HNRNPU (BioGRID) [PMID 35831314]; HOXC5 (BioGRID) [PMID 33961781]; HTRA4 (IntAct/BioGRID) [PMID 31470122]; ITGA4 (BioGRID) [PMID 22623428].
PDCD10 interacts with IVNS1ABP (BioGRID) [PMID 35831314]; KRIT1 (IntAct/DIP) [PMID 17657516, 27027284]; LMNA (BioGRID) [PMID 32344865]; MAP3K3 (BioGRID) [PMID 33571521]; MAP4K4 (BioGRID) [PMID 32640226]; MAX (BIND) [PMID 12808131]; MCC (IntAct/BioGRID) [PMID 17353931]; METTL14 (IntAct/BioGRID) [PMID 29507755]; MILR1 (BioGRID) [PMID 33961781]; MINAR1 (IntAct/BioGRID) [PMID 32296183]; MOB4 (IntAct/BioGRID) [PMID 18782753, 33961781]; MYC (BIND) [PMID 12808131]; NDUFA4 (BioGRID) [PMID 33961781]; NHLRC2 (BioGRID) [PMID 31594818]; NOL3 (BioGRID) [PMID 22863883]; NUDCD1 (BioGRID) [PMID 22863883]; PCNA (BioGRID) [PMID 22863883]; PFAS (BioGRID) [PMID 22863883]; PLEKHS1 (IntAct/BioGRID) [PMID 32296183]; POLR3K (BioGRID) [PMID 33961781]; PPME1 (BioGRID) [PMID 26344197]; PPP2CA (IntAct/BioGRID) [PMID 18782753, 35271311]; PPP2CB (IntAct/BioGRID) [PMID 26496610]; PPP2R1A (IntAct/BioGRID) [PMID 18782753, 28330616]; PPP2R1B (IntAct/BioGRID) [PMID 18782753].
PDCD10 interacts with PROSER2 (IntAct/BioGRID) [PMID 28514442, 32296183, 33961781]; PTGES2 (BioGRID) [PMID 33961781]; PTPN13 (IntAct) [PMID 17657516]; RIPOR1 (BioGRID) [PMID 33961781]; SGTA (BioGRID) [PMID 22863883]; SIKE1 (IntAct/BioGRID) [PMID 18782753, 28514442, 33961781]; SLMAP (IntAct/BioGRID) [PMID 18782753, 24366813, 28514442, 33961781]; SNRNP27 (IntAct/BioGRID) [PMID 28514442, 33961781]; STK24 (IntAct/DIP/BioGRID) [PMID 16189514, 17353931, 17657516, 18782753, 21516116, 22863883 and 11 more]; STK25 (IntAct/DIP/BioGRID/HPRD) [PMID 16189514, 17657516, 18782753, 21516116, 23455922, 23665169 and 9 more]; STK26 (IntAct/DIP/BioGRID) [PMID 18782753, 23455922, 23541896, 23665169, 25416956, 26344197 and 7 more]; STRIP1 (IntAct/BioGRID) [PMID 18782753, 28514442, 33961781]; STRIP2 (BioGRID) [PMID 33961781]; STRN (IntAct/BioGRID) [PMID 18782753, 24366813, 26496610, 28514442, 32296183, 33961781]; STRN3 (IntAct/BioGRID) [PMID 18782753, 24366813, 26496610, 28514442, 33961781]; STRN4 (IntAct/BioGRID) [PMID 18782753, 28514442, 33961781]; TAOK2 (IntAct/BioGRID) [PMID 32707033]; TATDN1 (BioGRID) [PMID 22863883]; TRAF3IP3 (IntAct/BioGRID) [PMID 18782753, 28514442, 33961781]; TRIM67 (BioGRID) [PMID 36215168]; UBR7 (BioGRID) [PMID 22863883]; UNK (BioGRID) [PMID 25737280]; VCAM1 (IntAct/BioGRID) [PMID 19738201, 22623428]; VCL (BioGRID) [PMID 22863883]; VCP (BioGRID) [PMID 23383273].
PDCD10 interacts with ZBTB2 (BioGRID) [PMID 33961781]; ZRANB1 (BioGRID) [PMID 35944360].
PDCD10 is in a complex with CCM2 (IntAct) [PMID 14681455, 25825518]; KRIT1 (IntAct) [PMID 14681455, 25825518].